taurine biosynthetic process
Danio rerio, Gene Ontology annotations

The chemical reactions and pathways resulting in the formation of taurine (2-aminoethanesulfonic acid), a sulphur-containing amino acid derivative important in the metabolism of fats.

Identifier: GO:0042412
Synonyms: taurine anabolism; taurine biosynthesis; taurine formation; taurine synthesis
Parent terms: is a taurine metabolic process; is a alkanesulfonate biosynthetic process
Aspect: biological process
Evidence codes: IDA direct assay; IEA electronic annotation; IMP mutant phenotype

Genes annotated directly (2):
- cdo1 (cysteine dioxygenase, type I): involved in, IEA
- csad (cysteine sulfinic acid decarboxylase): acts upstream of or within, IMP PMID:22907836; IDA PMID:28587202
